# mitochondrial DNA depletion syndrome 16

Organism: Mus musculus
Source: Alliance of Genome Resources disease annotations
Evidence codes: IEA electronic annotation

A mitochondrial DNA depletion syndrome characterized by infantile onset of fulminant hepatic liver failure that has material basis in homozygous mutation in the POLG2 gene on chromosome 17q23.3.

Associated genes (1):
- Polg2 (polymerase (DNA directed), gamma 2, accessory subunit): implicated via orthology, IEA based on POLG2 (Hsa)

Identifier: DOID:0070446
Synonyms: mitochondrial DNA depletion syndrome 16 (hepatic type); MTDPS16
Parent terms: is a autosomal recessive disease; is a mitochondrial DNA depletion syndrome
